Great Island virus VP5
Homo sapiens, Enrichr library Virus-Host PPI P-HIPSTer 2020

Set type: human proteins that interact, or are predicted to interact, with a virus or viral protein
Resource: http://phipster.org/

Genes (39):
H2AC12, H2AC11, PFAS, SIRT1, YWHAZ, YWHAG, STAT3, HSPA4, APP, EZR, H2AX, H2AC4, YWHAB, BAG3, CALM1, H2AJ, SRC, H2AC1, ATP6V1B2, H2AC21, EP300, MACROH2A1, MACROH2A2, ABTB3, H2AZ2,
GRB2, BRCA1, H2AC20, ATM, STAT1, YWHAH, CTNNB1, H2AC14, H2AC7, H2AC6, H2AC18, YWHAQ, H2AC25, PXN
